# PMC7510328 F2

Organism: Homo sapiens
Source: Enrichr library PFOCR Pathways 2023
Set type: genes read from a pathway figure of a published paper
Resource: https://pfocr.wikipathways.org/

Genes (18):
- MTOR (mechanistic target of rapamycin kinase)
- APC (APC regulator of Wnt signaling pathway)
- SMAD2 (SMAD family member 2)
- VHL (von Hippel-Lindau tumor suppressor)
- SMAD4 (SMAD family member 4)
- MAK (male germ cell associated kinase)
- MCL1 (MCL1 apoptosis regulator, BCL2 family member)
- HGF (hepatocyte growth factor)
- IGF1R (insulin like growth factor 1 receptor)
- MET (MET proto-oncogene, receptor tyrosine kinase)
- PDK1 (pyruvate dehydrogenase kinase 1)
- SMAD1 (SMAD family member 1)
- EGFR (epidermal growth factor receptor)
- SMAD5 (SMAD family member 5)
- SMAD3 (SMAD family member 3)
- HIF1A (hypoxia inducible factor 1 subunit alpha)
- GRB2 (growth factor receptor bound protein 2)
- BCL2 (BCL2 apoptosis regulator)

Study: PMC7510328
